GO term: oenocyte differentiation
Species: Drosophila melanogaster
Database: Gene Ontology annotations
Description: The process in which a relatively unspecialized cell acquires the specialized features of an oenocyte. Oenocytes are large secretory cells found in clusters underlying the epidermis of larval abdominal segments.
Identifier: GO:0001742
Synonyms: oenocyte cell differentiation
Parent terms: is a cell differentiation
Child terms with annotated genes: oenocyte development (8)
Aspect: biological process
Evidence codes: IGI genetic interaction; IMP mutant phenotype

Genes annotated directly (5):
- abd-A (abdominal A): involved in, IMP PMID:28715417
- Egfr (Epidermal growth factor receptor): involved in, IMP PMID:28715417
- hth (homothorax): involved in, IMP PMID:28715417
- pnt (pointed): involved in, IMP PMID:28715417
- rho (rhomboid): involved in, IGI with abd-A PMID:28715417; IMP PMID:28715417

Further genes annotated to more specific terms (6):
- how (held out wings)
- exd (extradenticle)
- ato (atonal)
- crn (crooked neck)
- spi (spitz)
- salm (spalt major)
